# SPINAL MUSCULAR ATROPHY WITH RESPIRATORY DISTRESS 1

Organism: Homo sapiens
Source: DisGeNET, all sources
Class: Disease or Syndrome

Score 0.3 or more (1):
- IGHMBP2 (immunoglobulin mu DNA binding protein 2)

Score below 0.1, mostly text-mined (9):
SMN1 SMN2 ACTB CSF2 FUT4 LAMC2 CXCR4 LAS1L POTEF

UMLS: C1858517
